Organism: Danio rerio
Source: Gene Ontology annotations
Aspect: biological process
Evidence codes: IEA electronic annotation; ISS sequence or structural similarity

Genes annotated directly (2):
- ran (RAN, member RAS oncogene family): involved in, ISS
- snupn (snurportin 1): involved in, IEA

GO term: snRNA import into nucleus
The directed movement of snRNA, small nuclear ribonucleic acid into the nucleus.
Identifier: GO:0061015
Parent terms: is a RNA import into nucleus; is a snRNA transport
